# hsa-miR-4758-5p

Organism: Homo sapiens
Source: Harmonizome dataset TargetScan Predicted Nonconserved microRNA Targets
Set type: microRNA
Association: target gene-microRNA associations predicted using nonconserved miRNA seed sequences
Measurement: association by computational motif search

Genes (365):
VDAC1, ATM, NDUFV3, OTULIN, C9orf152, AKR1B15, NEMP2, ZNF83, GJA1, ZNF527, KIAA2013, FBXL7, UBE2A, TFPI, SEC31A, RBM11, ELL2, HYLS1, APOM, PLD1, TXK, MLLT10, GRIN2A, SEPTIN6, ENTPD5,
GPR12, HPSE2, SOAT1, THNSL1, RAB9B, RTF1, PPME1, ZNF407, FKBP5, DNAJB5, PCSK7, MLKL, CD247, TSGA10, UGT3A1, ST6GALNAC3, LAMP3, GRK6, GTF2H5, ACKR2, LETM2, FAM222A, SLC12A6, BID, RNF224,
CCP110, MTRR, BTK, SRD5A3, HDGFL3, KLK10, NCR3LG1, FMO2, H2BC8, RNF157, MXRA7, GOSR1, PPP1R12C, RGPD1, LRRC15, FAM89A, SMIM3, HECTD3, MR1, CPPED1, REG4, CCDC152, UBE2Q1, POLR2H, ZFTA,
SGIP1, ZBTB11, SNX22, SAMD11, SBSPON, PDE7A, NDST3, KCTD12, ARMC8, FAM185A, ZNF844, RGS5, AAAS, LYNX1, TRAK2, FBLN1, RMI2, INPP4B, VWA5B1, MRTFB, SOS1, CCDC102A, CNTNAP5, UTP14C, DGKB,
KCNMB1, DDN, RUFY4, KLHDC7A, KIAA0319, MAP1LC3B, PARG, GYPE, ALAD, HSF5, POT1, GNRHR, WWC1, EMP2, CARD19, CENPBD1P, SUGP2, PPIL1, CD274, GID8, PTGES, DHX32, PGM2L1, ATF3, AKAP8,
SLC6A7, DGKI, CNOT6L, UBASH3B, DAZAP2, TNFSF15, GATAD2B, TNFAIP8L2-SCNM1, EFNA4, UBE2Z, KRTAP4-1, LONRF2, DDIT4L, C5orf63, SCNM1, GPR137C, BSN, SLC13A3, METTL9, UGT2B17, RPA1, TBC1D12, MTMR3, CHTOP, PLEKHA1,
SMIM14, OSGEPL1, CAMKK2, WSCD1, TFAP4, TNNI1, SNRPA1, ELP1, ZNF114, DSN1, SLC9A6, PDE4C, FOXI1, CEBPG, CHST15, DNALI1, BASP1, HCP5, UVSSA, MOB3C, TRAPPC8, KDM4B, TMEM135, ASPH, SPATA6,
MDH1B, CDRT4, LRIT3, RAB4A, MRPL43, CLTC, PMP2, RDH16, CD8A, NFATC2IP, FZD3, TPH2, GLRX, AIDA, HMCN1, SLC4A7, KPNA6, GRIA3, NIPA2, MGST3, NANOS1, MATR3, CYP4Z1, MPDU1, GLYAT,
UFD1, DNAAF19, AK5, NAT9, APOBEC3H, XKR5, TMEM67, CRISP3, PNPLA5, AMPD2, POLM, IRX5, NFATC1, GAPT, ZNF540, DHX34, ETV3, MYO1C, UNC5D, SLC17A7, GAL3ST4, RABEP1, KCNJ2, ERICH3, RAB40C,
SPTLC3, GMNC, PEA15, KCTD9, SHROOM2, AGFG2, PIRT, ZNF365, HSBP1, ZNF608, NINJ1, KCNQ5, MIEF1, SEMA4G, H2BW2, IL36B, TINAGL1, RAB11FIP5, TOX, TGFBR3, FPR1, SH2D5, LYPD1, EGR2, ANKRD13C,
CCL14, FADS1, NTMT1, RASL11B, NLN, NFAT5, TWIST2, STYXL2, DCC, BCLAF1, ARHGAP31, NACC1, SLC7A1, RFX4, ABCB8, OSBPL2, SYS1, PPP1R15B, NCAM1, CRELD1, LCE2D, AVPI1, C5, SHTN1, AKR1B10,
CARM1, NUTM2G, KNCN, HIP1, WDR45, GPR82, PPP5C, RNF4, NAPG, RGS3, FOXL2NB, RCVRN, SEC63, WASF2, GOSR2, DENND10, FNDC7, ATPSCKMT, LRRC75A, LRP2, TTC19, MMP25, GEMIN2, PFKFB2, DHTKD1,
EXT1, RPL22, KIAA1217, ZNF18, SERPINA1, USP45, RPS24, FMO5, CCDC77, CAV2, NOXRED1, TRPM4, WDR36, GIMAP4, ST8SIA6, GUF1, RABL6, DET1, CHML, CACNA1G, ELOVL5, HRG, ZFP36L1, LYN, ATP11B,
ADO, SERPINF2, THAP9, FETUB, NEXMIF, FOXRED2, PRPF4, KCNMA1, FNDC5, PM20D2, RNF185, GUCY1A1, SPCS3, GOLGA6A, GOLGA6B, AEN, ENOSF1, IRX6, NAGK, LHFPL3, SERPINB8, DPYD, PLBD2, SPEN, MTX1,
NEGR1, COL6A1, SLC6A15, PARD3B, GOLGA6D, VWCE, CORO1A, GOLGA6C, MET, KLC4, TVP23C-CDRT4, ANO3, PAFAH1B2, EMB, CXXC1

Link: http://www.targetscan.org/cgi-bin/targetscan/vert_70/targetscan.cgi?mirg=hsa-miR-4758-5p
